Polo-like kinase 1 (PLK1)
Therapeutic Target Database, clinical trial target

Gene: PLK1
Synonyms: Serine/threonine-protein kinase PLK1; Serine/threonine-protein kinase 13; Serine-threonine protein kinase 13; STPK13; Plk1; PLK-1; PLK; Mitoticserine-threonine kinase polo-like kinase 1
Class: Kinase
EC number: EC 2.7.11.21
Function: Polo-like kinase proteins acts by binding and phosphorylating proteins are that already phosphorylated on a specific motif recognized by the POLO box domains. Phosphorylates BORA, BUB1B/BUBR1, CCNB1, CDC25C, CEP55, ECT2, ERCC6L, FBXO5/EMI1, FOXM1, KIF20A/MKLP2, CENPU, NEDD1, NINL, NPM1, NUDC, PKMYT1/MYT1, KIZ, PPP1R12A/MYPT1, PRC1, RACGAP1/CYK4, SGO1, STAG2/SA2, TEX14, TOPORS, p73/TP73, TPT1, WEE1 and HNRNPU. Plays a key role in centrosome functions and the assembly of bipolar spindles by phosphorylating KIZ, NEDD1 and NINL. NEDD1 phosphorylation promotes subsequent targeting of the gamma-tubulin ring complex (gTuRC) to the centrosome, an important step for spindle formation. Phosphorylation of NINL component of the centrosome leads to NINL dissociation from other centrosomal proteins. Involved in mitosis exit and cytokinesis by phosphorylating CEP55, ECT2, KIF20A/MKLP2, CENPU, PRC1 and RACGAP1. Recruited at the central spindle by phosphorylating and docking PRC1 and KIF20A/MKLP2; creates its own docking sites on PRC1 and KIF20A/MKLP2 by mediating phosphorylation of sites subsequently recognized by the POLO box domains. Phosphorylates RACGAP1, thereby creating a docking site for the Rho GTP exchange factor ECT2 that is essential for the cleavage furrow formation. Promotes the central spindle recruitment of ECT2. Plays a central role in G2/M transition of mitotic cell cycle by phosphorylating CCNB1, CDC25C, FOXM1, CENPU, PKMYT1/MYT1, PPP1R12A/MYPT1 and WEE1. Part of a regulatory circuit that promotes the activation of CDK1 by phosphorylating the positive regulator CDC25C and inhibiting the negative regulators WEE1 and PKMYT1/MYT1. Also acts by mediating phosphorylation of cyclin-B1 (CCNB1) on centrosomes in prophase. Phosphorylates FOXM1, a key mitotic transcription regulator, leading to enhance FOXM1 transcriptional activity. Involved in kinetochore functions and sister chromatid cohesion by phosphorylating BUB1B/BUBR1, FBXO5/EMI1 and STAG2/SA2. PLK1 is high on non-attached kinetochores suggesting a role of PLK1 in kinetochore attachment or in spindle assembly checkpoint (SAC) regulation. Required for kinetochore localization of BUB1B. Regulates the dissociation of cohesin from chromosomes by phosphorylating cohesin subunits such as STAG2/SA2. Phosphorylates SGO1: required for spindle pole localization of isoform 3 of SGO1 and plays a role in regulating its centriole cohesion function. Mediates phosphorylation of FBXO5/EMI1, a negative regulator of the APC/C complex during prophase, leading to FBXO5/EMI1 ubiquitination and degradation by the proteasome. Acts as a negative regulator of p53 family members: phosphorylates TOPORS, leading to inhibit the sumoylation of p53/TP53 and simultaneously enhance the ubiquitination and subsequent degradation of p53/TP53. Phosphorylates the transactivation domain of the transcription factor p73/TP73, leading to inhibit p73/TP73-mediated transcriptional activation and pro-apoptotic functions. Phosphorylates BORA, and thereby promotes the degradation of BORA. Contributes to the regulation of AURKA function. Also required for recovery after DNA damage checkpoint and entry into mitosis. Phosphorylates MISP, leading to stabilization of cortical and astral microtubule attachments required for proper spindle positioning. Together with MEIKIN, acts as a regulator of kinetochore function during meiosis I: required both for mono-orientation of kinetochores on sister chromosomes and protection of centromeric cohesin from separase-mediated cleavage. Phosphorylates CEP68 and is required for its degradation. Regulates nuclear envelope breakdown during prophase by phosphorylating DCTN1 resulting in its localization in the nuclear envelope. Phosphorylates the heat shock transcription factor HSF1, promoting HSF1 nuclear translocation upon heat shock. Phosphorylates HSF1 also in the early mitotic period; this phosphorylation regulates HSF1 localization to the spindle pole, the recruitment of the SCF(BTRC) ubiquitin ligase complex induicing HSF1 degradation, and hence mitotic progression. Regulates mitotic progression by phosphorylating RIOK2. Serine/threonine-protein kinase that performs several important functions throughout M phase of the cell cycle, including the regulation of centrosome maturation and spindle assembly, the removal of cohesins from chromosome arms, the inactivation of anaphase-promoting complex/cyclosome (APC/C) inhibitors, and the regulation of mitotic exit and cytokinesis.

Drugs by highest clinical status
Phase 3: Volasertib (modulator); Rigosertib (modulator)
Phase 2: PCM-075 (inhibitor); BI 2536 (inhibitor)
Phase 1: MK-1496 (inhibitor); GSK461364 (inhibitor); TAK-960 (modulator); CYC140
Patented: Dihydropyrido pyrazinone compound 3 (inhibitor); Dihydropyrido pyrazinone compound 2 (inhibitor)
Discontinued in Phase 1: HMN-214 (inhibitor)
Preclinical: DAP-81 (inhibitor); ZK-thiazolidinone (inhibitor); CYC-800 (inhibitor)
Investigative: CHR-4125 (inhibitor); NMS-1 (inhibitor); MLN-0905 (inhibitor); Ro5203280 (inhibitor); GW853606 (inhibitor); PMID19097784C2 (inhibitor); LC-445 (inhibitor); GSK579289A (inhibitor)
